# PHB2 (prohibitin 2)

Organism: Homo sapiens
Source: ChIP-Atlas target genes
Method: ChIP-seq peaks within 1 kb of the transcription start site, averaged over public experiments; at most 1,000 genes are listed

Genes ranked by mean peak score (266):
MOB1B, C21orf58, MAN2A2, NFE2, VILL, IL1R1, GYPB, RUNX1T1, MARCHF2, RIPOR3, PTMS, SDE2, SLFN14, EXOSC10, FKBP8, BNIP3L, PPOX, HDAC6, GP1BB, ZSCAN31, DNAJB2, TCP11L2, SPECC1, CHCHD2, GYPE,
SPATC1L, RFX1, ARFGEF2, TMBIM1, ZNF451, WRN, HERC1, ST6GAL1, KIAA1586, UROD, ERMAP, YJU2, CRKL, LYL1, SAMD4A, ZCCHC24, HMBS, TMCC2, NUP214, CMIP, CASS4, SACK1A, RHOT1, HEMGN, SPRING1,
RNFT2, GYPA, CPQ, SLC25A37, GPHRA, ECE1, NUP155, USP6NL, MST1, C3orf86P, BTN2A2, TIMM17A, TFR2, TMEM98, ESPNL, TBX1, CFAP418, PRAME, EPB42, PITHD1, TNPO3, AP1M1, OR52A1, FABP6, UFD1,
CDC45, FOXO3, CD59, POTEF, TAL1, NDUFA2, IK, BRD7, CCRL2, TRUB2, COQ4, BLVRB, SLC25A6, POLR2J3, MED18, DHX9, PPRC1, NECTIN2, ZYG11B, RABEP2, GPR137, S100Z, PPIL2, CNOT6, CD33,
BAG6, RFT1, PRR5, WDR74, TRIM6-TRIM34, TRIM6, MTIF2, NFKBIL1, ATP6V1G2, UBASH3A, INTS7, DTL, POLRMT, GBA1, VANGL1, PDE4A, CA1, RHBDD1, NRSN2, WASF2, PI16, GUK1, DDIT4, GPHRB, CDIPT,
LEMD2, HPCAL1, YWHAH-AS1, RAB5B, CCDC97, SUPV3L1, CENPM, SPINK4, KYAT1, KLHL26, USP49, FOXS1, SPMIP8, PRSS8, LZTR1, TCFL5, THAP7, FAM178B, SLC35E2A, SPACA6, TRAPPC9, SRFBP1, RAB3IL1, GBX1, ANP32E,
TBX19, PAXBP1, DHDDS, TMEM9, NOS3, USP17L5, USP17L30, USP17L29, USP17L28, USP17L27, USP17L26, USP17L25, USP17L24, PEF1, RPS8, PLK5, TGM2, DGCR8, COL6A1, TFPT, PRPF31, LGR6, SLX1B, SLX1A, BOLA2B,
BOLA2, KCNH2, RBBP5, OBSL1, INHA, NME2, NIPSNAP2, CADM4, GCK, SCN5A, FAM111A, POLR3B, C5AR2, DTX4, SZT2, MED8, EBF1, AJUBA, NME1-NME2, NME1, NDUFS7, DNAAF3, CCDC59, P2RX6, TMEM101,
SH3BP5L, HEXIM1, ADAMTSL2, UBE2I, PPIL1, ALKBH7, SLC26A8, RBSN, MRPS15, LUC7L2, IDS, FMC1-LUC7L2, FMC1, DDX3X, ABCB6, IFT140, CRAMP1, TRMT2A, RANBP1, PCGF3, GTPBP3, GTF2H4, NFKBIE, WDR24, MRPS23,
MECR, SP8, PLEKHA4, FAF1, RBM8A, ATXN7L2, ZNF710, TMC6, RAC1, INTS5, SIRT4, NDUFAF1, TMEM259, PCBD2, ZEB2, SART1, CA11, TBC1D17, RELL1, AKT1S1, TBXA2R, LOC102725023, KIR2DS2, KIR2DL3, KIR2DL2,
KIR2DL1, ABT1, ZNF574, TRIM44, PPARD, MDM4, POLG, LRIG2, SDF2L1, AURKAIP1, NADK, CCDC187, MFAP3, FAM114A2, HK1, AKT2
